Relations of Homo sapiens TANC2 in curated interaction databases, through Pathway Commons

TANC2 interacts with AGAP1 (BioGRID) [PMID 33961781]; AGAP3 (BioGRID) [PMID 33961781]; ARHGAP39 (IntAct/BioGRID) [PMID 32203420, 33961781]; ATG16L1 (BioGRID) [PMID 37689310]; BRAP (IntAct/BioGRID) [PMID 25820252]; C12orf57 (BioGRID) [PMID 33961781]; CBY1 (IntAct/BioGRID) [PMID 27173435]; CDC25C (IntAct/BioGRID) [PMID 27173435]; CDC42 (BioGRID) [PMID 31871319]; CDC5L (IntAct/BioGRID) [PMID 20467437]; CGN (IntAct/BioGRID) [PMID 27173435]; CTNNB1 (BioGRID) [PMID 34079125]; DENND1A (IntAct/BioGRID) [PMID 27173435]; DENND4C (IntAct/BioGRID) [PMID 27173435]; EIF4E2 (IntAct/BioGRID) [PMID 27173435]; FHL3 (BioGRID) [PMID 33961781]; FLNA (BioGRID) [PMID 33961781]; FLNB (BioGRID) [PMID 33961781]; FLNC (BioGRID) [PMID 33961781]; FOXK1 (BioGRID) [PMID 33961781]; FOXK2 (BioGRID) [PMID 33961781]; GIGYF1 (IntAct/BioGRID) [PMID 27173435]; GIGYF2 (IntAct/BioGRID) [PMID 27173435]; GNB2 (BioGRID) [PMID 37689310]; INPP5E (IntAct/BioGRID) [PMID 27173435].
TANC2 interacts with KCTD3 (IntAct/BioGRID) [PMID 27173435]; KIF13B (IntAct/BioGRID) [PMID 27173435]; KSR1 (IntAct/BioGRID) [PMID 27173435]; LATS2 (BioGRID) [PMID 24255178]; LIMD1 (BioGRID) [PMID 33961781]; LPIN3 (IntAct/BioGRID) [PMID 27173435]; LRFN1 (IntAct/BioGRID) [PMID 27173435]; MAP4K4 (BioGRID) [PMID 32640226]; MAPRE1 (IntAct/BioGRID) [PMID 27173435]; MAST3 (IntAct/BioGRID) [PMID 27173435]; MOCOS (BioGRID) [PMID 33961781]; NF1 (IntAct/BioGRID) [PMID 27173435]; NR2C2 (IntAct/BioGRID) [PMID 26496610]; NR3C1 (BioGRID) [PMID 31182584]; PAK5 (IntAct/BioGRID) [PMID 28514442, 33961781]; PPM1H (IntAct/BioGRID) [PMID 27173435]; PPP1CA (IntAct/BioGRID) [PMID 26186194, 28514442, 33961781]; PPP1CC (IntAct/BioGRID) [PMID 26186194, 28514442, 30344098, 33961781]; PPP1R13L (BioGRID) [PMID 33961781]; PTPN13 (IntAct/BioGRID) [PMID 27173435]; RALGPS2 (IntAct/BioGRID) [PMID 27173435]; RBM45 (BioGRID) [PMID 33961781]; REL (BioGRID) [PMID 33961781]; RFLNB (BioGRID) [PMID 33961781]; RHOF (BioGRID) [PMID 31871319].
TANC2 interacts with RIGI (BioGRID) [PMID 32513696]; RNF31 (BioGRID) [PMID 27545878]; RTKN (IntAct/BioGRID) [PMID 27173435]; SFN (IntAct/BioGRID) [PMID 36931259]; SH3PXD2A (IntAct/BioGRID) [PMID 27173435]; SH3RF3 (IntAct/BioGRID) [PMID 27173435]; SIPA1L1 (IntAct/BioGRID) [PMID 27173435]; SMARCA2 (BioGRID) [PMID 31753913]; SNIP1 (BioGRID) [PMID 30404004]; SNX27 (BioGRID) [PMID 33961781, 34315543]; SPG21 (BioGRID) [PMID 35831314]; SRGAP2 (IntAct/BioGRID) [PMID 27173435]; SYNE3 (BioGRID) [PMID 34079125]; TAX1BP3 (BioGRID) [PMID 33961781]; TNIK (IntAct) [PMID 31413325]; TOP3B (BioGRID) [PMID 35748872]; TRIM11 (BioGRID) [PMID 33961781]; TRIM67 (BioGRID) [PMID 36215168]; TYMS (BioGRID) [PMID 33961781]; VIRMA (BioGRID) [PMID 29507755]; XPO1 (BioGRID) [PMID 26673895]; YWHAB (IntAct/BioGRID) [PMID 24255178, 36931259]; YWHAE (IntAct/BioGRID) [PMID 31980649, 36931259]; YWHAG (IntAct/BioGRID) [PMID 28514442, 33961781, 36931259]; YWHAH (IntAct/BioGRID) [PMID 28514442, 33961781, 36931259].
TANC2 interacts with YWHAQ (IntAct/BioGRID) [PMID 36931259]; YWHAZ (IntAct/BioGRID) [PMID 36931259]; ZBTB21 (IntAct/BioGRID) [PMID 27173435]; ZYX (IntAct/BioGRID) [PMID 28514442, 33961781, 34079125].